Organism: Homo sapiens
Source: miEAA, miRTarBase mature

microRNAs (5):
hsa-miR-155-5p, hsa-miR-181b-5p, hsa-miR-20a-5p, hsa-miR-500a-3p, hsa-miR-502-3p

microRNA set: RTFDC1
